Regulator: DNMT3L (DNA methyltransferase 3 like)
Species: Homo sapiens
Database: RegNetwork

Targets (6):
DNMT3A DNMT3B HDAC1 PHPT1 RSL24D1 TDG
